# primary ciliary dyskinesia

Organism: Mus musculus
Source: Rat Genome Database disease ontology annotations
Evidence codes: IAGP association of genotype and phenotype; ISO sequence orthology

A ciliopathy that is characterized by impaired function of the cilia lining the respiratory tract (lower and upper, sinuses, Eustachian tube, middle ear) and fallopian tube.

Genes annotated directly (43):
- Rsph9 (radial spoke head 9 homolog (Chlamydomonas)): ISO from ClinVar PMID:16199547
- Dnaaf6 (dynein axonemal assembly factor 6): ISO from ClinVar PMID:30067075
- Dnaaf2 (dynein, axonemal assembly factor 2): ISO from ClinVar PMID:17576681
- Rsph3a (radial spoke 3A homolog (Chlamydomonas)): ISO from ClinVar PMID:25741868
- Ccdc39 (coiled-coil domain containing 39): ISO from ClinVar PMID:16199547
- Rsph4a (radial spoke head 4 homolog A (Chlamydomonas)): ISO from ClinVar PMID:16199547
- Drc2 (dynein regulatory complex subunit 2): ISO from ClinVar PMID:25741868
- Dnah11 (dynein, axonemal, heavy chain 11): ISO from ClinVar PMID:12142464
- Mcidas (multiciliate differentiation and DNA synthesis associated cell cycle protein): ISO from ClinVar PMID:16199547
- Dnah1 (dynein, axonemal, heavy chain 1): ISO from ClinVar PMID:25741868
- Ccno (cyclin O): ISO from ClinVar PMID:16199547
- Rpgr (retinitis pigmentosa GTPase regulator): ISO from ClinVar PMID:10480356
- Odad2 (outer dynein arm docking complex subunit 2): ISO from ClinVar PMID:16199547
- Ofd1 (OFD1, centriole and centriolar satellite protein): ISO from ClinVar PMID:11179005
- Dnaaf19 (dynein axonemal assembly factor 19): ISO from ClinVar PMID:16199547
- Hydin (HYDIN, axonemal central pair apparatus protein): ISO from ClinVar PMID:25741868
- Dnah7b (dynein, axonemal, heavy chain 7B): ISO from ClinVar PMID:25741868
- Rsph1 (radial spoke head 1 homolog (Chlamydomonas)): ISO from ClinVar PMID:16199547
- Dnaaf11 (dynein axonemal assembly factor 11): ISO from ClinVar PMID:23122589
- Dnal1 (dynein, axonemal, light chain 1): ISO from ClinVar PMID:21496787
- Dnah9 (dynein, axonemal, heavy chain 9): ISO from ClinVar PMID:25741868
- Daw1 (dynein assembly factor with WDR repeat domains 1): IAGP from MouseDO; ISO from ClinVar PMID:25741868
- Dnaaf3 (dynein, axonemal assembly factor 3): ISO from ClinVar PMID:25741868
- Dnaaf1 (dynein, axonemal assembly factor 1): ISO from ClinVar PMID:16199547
- Dnajb13 (DnaJ heat shock protein family (Hsp40) member B13): ISO from ClinVar PMID:25741868
- Zmynd10 (zinc finger, MYND domain containing 10): ISO from ClinVar PMID:16199547
- Odad4 (outer dynein arm complex subunit 4): ISO from ClinVar PMID:25741868
- Dnai2 (dynein axonemal intermediate chain 2): IAGP from MouseDO; ISO from ClinVar PMID:16199547
- Spef2 (sperm flagellar 2): IAGP from MouseDO; ISO from ClinVar PMID:25741868
- Rag1 (recombination activating 1): ISO from ClinVar PMID:11133745
- Drc4 (dynein regulatory complex subunit 4): ISO from ClinVar PMID:25741868
- Dnah5 (dynein, axonemal, heavy chain 5): IAGP from MouseDO; ISO from ClinVar PMID:11062149
- Cybb (cytochrome b-245, beta polypeptide): ISO from ClinVar PMID:28492532
- Nme8 (NME/NM23 family member 8): ISO from ClinVar PMID:16199547
- Odad3 (outer dynein arm docking complex subunit 3): ISO from ClinVar PMID:25741868
- Ccdc40 (coiled-coil domain containing 40): ISO from ClinVar PMID:16199547
- Dnai1 (dynein axonemal intermediate chain 1): ISO from ClinVar PMID:11231901
- Spag1 (sperm associated antigen 1): ISO from ClinVar PMID:24033266
- Drc1 (dynein regulatory complex subunit 1): ISO from ClinVar PMID:16199547
- Nek10 (NIMA (never in mitosis gene a)- related kinase 10): ISO from ClinVar PMID:25741868
- Dnah8 (dynein, axonemal, heavy chain 8): ISO from ClinVar PMID:16199547
- Odad1 (outer dynein arm docking complex subunit 1): ISO from ClinVar PMID:16199547
- Dnaaf5 (dynein, axonemal assembly factor 5): ISO from ClinVar PMID:16199547

Genes annotated directly: IAGP from MouseDO (8):
Ap1b1, Cby1, Ciroz, Dpcd, Pcsk5, Slit2, Ttll1, Tubb4b

Further genes annotated to more specific terms (30):
Afg2a, Brwd1, Cenpf, Cfap221, Cfap298, Cfap300, Cfap54, Cfap74, Cftr, Clxn, Crebbp, Dnaaf4, Dnah6, Dvl1, E2f6, Foxj1, Gas2l2, Gipc3, Kcnn4, Lrrc56, Mbl2, Mpeg1, Nfkb1, Nme5, Pgk1,
Samd9l, Stk36, Tnni3, Trp73, Ttc12

Identifier: DOID:9562
Synonyms: immotile ciliary syndrome
Parent terms: is a Ciliary Motility Disorders
Child terms with annotated genes: Kartagener syndrome (23); primary ciliary dyskinesia 55 (2); primary ciliary dyskinesia 46 (1); primary ciliary dyskinesia 47 and lissencephaly (1); primary ciliary dyskinesia 48 (1); primary ciliary dyskinesia 49 (1); primary ciliary dyskinesia 50 (2); primary ciliary dyskinesia 51 (1); primary ciliary dyskinesia 52 (1); primary ciliary dyskinesia 53 (1); primary ciliary dyskinesia 54 (1); primary ciliary dyskinesia 37 (3); primary ciliary dyskinesia 1 (2); Stromme syndrome (1); primary ciliary dyskinesia 21 (1); primary ciliary dyskinesia 22 (2); primary ciliary dyskinesia 14 (1); primary ciliary dyskinesia 3 (9); primary ciliary dyskinesia 29 (1); primary ciliary dyskinesia 12 (2); primary ciliary dyskinesia 11 (1); primary ciliary dyskinesia 32 (1); primary ciliary dyskinesia 18 (1); primary ciliary dyskinesia 7 (2); primary ciliary dyskinesia 6 (1); primary ciliary dyskinesia 28 (1); primary ciliary dyskinesia 19 (1); primary ciliary dyskinesia 23 (1); primary ciliary dyskinesia 34 (1); primary ciliary dyskinesia 27 (1); primary ciliary dyskinesia 10 (1); primary ciliary dyskinesia 16 (1); primary ciliary dyskinesia 25 (1); primary ciliary dyskinesia 5 (1); primary ciliary dyskinesia 13 (1); primary ciliary dyskinesia 33 (1); primary ciliary dyskinesia 35 (1); primary ciliary dyskinesia 17 (1); primary ciliary dyskinesia 9 (11); primary ciliary dyskinesia 15 (1); primary ciliary dyskinesia 30 (1); primary ciliary dyskinesia 20 (1); primary ciliary dyskinesia 2 (3); primary ciliary dyskinesia 26 (1); primary ciliary dyskinesia 24 (1); primary ciliary dyskinesia 36 (1); primary ciliary dyskinesia 44 (1); primary ciliary dyskinesia 38 (1); primary ciliary dyskinesia 40 (3); primary ciliary dyskinesia 39 (1); primary ciliary dyskinesia 42 (1); primary ciliary dyskinesia 43 (1); primary ciliary dyskinesia 45 (2); primary ciliary dyskinesia 41 (1)
